Organism: Bos taurus
Source: Gene Ontology annotations
Aspect: molecular function
Evidence codes: IBA biological aspect of ancestor; IEA electronic annotation

Genes annotated directly (2):
- IARS2 (isoleucyl-tRNA synthetase 2, mitochondrial): enables, IEA; IBA
- IARS1 (isoleucyl-tRNA synthetase 1): enables, IEA

GO term: isoleucine-tRNA ligase activity
Catalysis of the reaction: L-isoleucine + ATP + tRNA(Ile) = L-isoleucyl-tRNA(Ile) + AMP + diphosphate + 2 H+.
Identifier: GO:0004822
Synonyms: isoleucyl-tRNA synthetase activity
Parent terms: is a aminoacyl-tRNA ligase activity
